# Fragile X-associated primary ovarian insufficiency

Organism: Homo sapiens
Source: Orphanet rare diseases and associated genes

A rare, genetic premature ovarian failure characterized by decreased, abnormal or loss of ovarian function prior to age 40 in women bearing a premutation in FMR1 gene, defined as an expansion of 55-200 CGG repeats in the 5' untranslated region of the FMR1 gene. Clinical features include irregular or absent menstrual cycles (amenorrhea), irregular ovulation and altered hormone profile (hypoestrogenism, and elevated serum gonadotropin levels) associated to fragile X premutation. Most of the patients have fertility problems (subfertility or infertility) and undergo early menopause.

Associated genes (1):
- FMR1 (fragile X messenger ribonucleoprotein 1): disease-causing germline mutation(s), PMID:36447079

Identifier: ORPHA:642691
Parent terms: is a Rare genetic premature ovarian failure; is a Rare non-acquired premature ovarian failure
